Organism: Homo sapiens
Source: Harmonizome dataset TargetScan Predicted Nonconserved microRNA Targets
Set type: microRNA
Association: target gene-microRNA associations predicted using nonconserved miRNA seed sequences
Measurement: association by computational motif search

Genes (257):
SERPINB2, MREG, PGK1, POLR1F, GBA3, SDE2, FRMD6, ZFHX4, CFAP20DC, MRPS35, CLINT1, SNX20, KRT222, FYB2, NUP133, ALDH5A1, CD28, FAM241A, SLC39A11, PTPN22, TOGARAM1, GCC2, KIF3A, PPBP, PON3,
SLC6A14, FRG2, COX20, GPR137C, PTGER3, SEMA3E, AFG1L, GPR176, DPP4, TEX30, FRG2C, APRG1, ZNF564, GNL3L, RUFY2, SLITRK2, C5orf47, RGS5, FBXL3, SLC8A3, VCF2, HEBP2, PRIMA1, REV1, HSPH1,
SLC26A11, GHDC, MPZL1, NUFIP2, PIK3R3, SPOCK3, RAG1, RSL24D1, PDCD6IP, SLC12A1, SUB1, SPART, SELL, NSMAF, ROR1, SLC10A7, EFCAB12, HSD17B11, TSC22D1, CHRAC1, M1AP, STAM2, CPS1, NPAS2, ANXA7,
SULT4A1, ID4, ZBTB1, TFCP2, RAPGEF6, CPM, CYTH3, EPS15, LHFPL6, PROSER1, RRP15, ABAT, MTNAP1, RAG2, PLPPR5, HORMAD2, STK17A, SRSF2, CD164, MLX, SRPK1, SLC35A3, SRPX, OSBPL8, FAM3C,
PRCP, RS1, AFDN, SCN3B, ANKRD44, CCDC125, DVL3, CAV1, ZNF337, ZNRF2, DENND1B, SYT15, RHBDD1, FGG, USP10, ELAPOR2, SGCB, DIRAS2, TTC23L, GOPC, FAM133A, HLA-DPA1, ERICH5, NAALADL2, SH3BGRL,
KIF11, STXBP6, LOC389831, CYP20A1, BID, TAS2R13, PAPSS1, PGAP6, OARD1, CHL1, MDM4, TTC14, AADAC, RIN2, C5orf24, SLAIN2, ZNF561-AS1, HNRNPC, ZNF90, GCLC, HIF1A, AADACL2, DYNC2I1, GPM6B, ATP7A,
CLDN10, BPTF, ACTR10, UBE2D2, KDM1B, RNF187, DNAH8, TACR1, PDS5B, AGTPBP1, BRWD1, DNAJC24, POGLUT3, WDR41, TANGO6, TMEM135, GK, TMEM38B, COL15A1, ARFGAP3, MPHOSPH9, PCDH15, GORASP2, BTN2A2, DNAJC10,
RBBP6, GPATCH2, AQP1, POLA2, GJC3, LRRFIP2, MSANTD3, CSRNP1, SLC19A2, ABCD2, PLEKHA8, EXOC5, ZNF689, ZFAND1, DYNC1LI1, PLSCR1, ODAD2, SEC24D, GLT8D2, KLHL11, MAN1A2, EIF2S2, PDE6H, ARL14, SLC23A2,
MTRNR2L1, RFWD3, TCF24, SLC12A8, B4GALT6, ZNF609, AKAIN1, CHMP4C, NKAIN2, PRKCB, MBD1, LRRC58, GNG2, MCTP1, SENP5, ADH1B, MTHFD2, NKTR, NEMP1, ZNF432, PCDHB10, CCDC59, ADH5, DDX21, NEMF,
VCF1, DIAPH2, MEIG1, ADGRG2, BAG4, SOBP, USP1, ERICH3, MGP, DENND4A, PPFIA2, SWSAP1, THAP10, FHL1, KCNJ8, PSMD5, RUNDC3B, CLXN, LDAH, LACTB, CCNY, GJA5, ADAMDEC1, CFDP1, TMPRSS11D,
ZDHHC2, CUX1, BCKDHB, ACTR2, LMLN, ZFR, DOCK9

Set: hsa-miR-3668
Link: http://www.targetscan.org/cgi-bin/targetscan/vert_70/targetscan.cgi?mirg=hsa-miR-3668
